GO term: NAD+ metabolic process
Species: Danio rerio
Database: Gene Ontology annotations
Description: The chemical reactions and pathways involving nicotinamide adenine dinucleotide (NAD+), a coenzyme that interconverts with its reduced form, NADH, in many redox and catabolic reactions.
Identifier: GO:0019674
Synonyms: NAD (oxidized) metabolic process; NAD (oxidized) metabolism; NAD metabolic process; NAD metabolism; nicotinamide adenine dinucleotide metabolic process; nicotinamide adenine dinucleotide metabolism
Parent terms: is a purine nucleotide metabolic process; is a nicotinamide nucleotide metabolic process
Child terms with annotated genes: NADP+ biosynthetic process (1); NAD+ biosynthetic process (15); NAD+ catabolic process (2); malate-aspartate shuttle (4)
Aspect: biological process
Evidence codes: IBA biological aspect of ancestor; IEA electronic annotation; IMP mutant phenotype; ISS sequence or structural similarity

Genes annotated directly (4):
- kmo (kynurenine 3-monooxygenase): involved in, ISS
- nadk2 (NAD kinase 2, mitochondrial): involved in, IEA; IBA
- mdh1b (malate dehydrogenase 1B, NAD (soluble)): involved in, IBA
- nampt1 (nicotinamide phosphoribosyltransferase 1): acts upstream of or within, IMP PMID:38685093

Further genes annotated to more specific terms (19):
afmid, nampt2, nmnat2, nmnat1, pnp6, nudt17, kynu, aspdh, mdh1aa, sarm1, haao, nampt3.1, slc25a22b, nmnat3, slc25a13, nampt4.1, slc25a22a, naprt, nampt3.2
